# adenosquamous gallbladder carcinoma

Organism: Homo sapiens
Source: Rat Genome Database disease ontology annotations
Evidence codes: IDA direct assay

A gallbladder carcinoma that derives from squamous cells and gland-like cells.

Genes annotated directly (2):
- DDR2 (discoidin domain receptor tyrosine kinase 2): disease progression, IDA PMID:29043607
- IFITM1 (interferon induced transmembrane protein 1): disease progression, IDA PMID:29043607

Identifier: DOID:5627
Synonyms: adenosquamous carcinoma of gallbladder; adenosquamous carcinoma of the gallbladder
Parent terms: is a adenosquamous carcinoma; is a gallbladder carcinoma
